PMC6264624-12864 2018 5261 MOESM3 ESM.xlsx-up-regulated-KEGG GENE
Homo sapiens, Enrichr library Rummagene signatures

Study: PMC6264624
Set type: gene sets mined from supplementary tables of open-access papers
Resource: https://rummagene.com/

Labelled up (33):
AHR APOL1 APOL2 ASB4 CACNB4 CACNG4 CAMK2B CBX2 CXCL13 FLNA FN1 GAST GP1BA HCN4 IDO1 INCENP IRF1 ITGA2B KLHL38 MGP MOG PPIL6 PRDX6 RASL10B RDH16
RNASEL RRH SAP30 SCN2A SNAI3 SULT2B1 VAV1 WAS
